GO term: amino acid transport
Species: Rattus norvegicus
Database: Gene Ontology annotations
Description: The directed movement of amino acids, organic acids containing one or more amino substituents, into, out of or within a cell, or between cells, by means of some agent such as a transporter or pore.
Identifier: GO:0006865
Parent terms: is a transport
Child terms with annotated genes: amino acid transmembrane transport (109); acidic amino acid transport (64); basic amino acid transport (22); neutral amino acid transport (58); L-amino acid transport (94); gamma-aminobutyric acid transport (21); methionine transport (3); ornithine transport (8); tryptophan transport (7); hydroxyproline transport (1); D-amino acid transport (8); amino acid import (2); amino acid neurotransmitter reuptake (3)
Aspect: biological process
Evidence codes: IBA biological aspect of ancestor; IDA direct assay; IEA electronic annotation; IMP mutant phenotype; ISO sequence orthology; ISS sequence or structural similarity

Genes annotated directly (13):
- Slc3a1 (solute carrier family 3 member 1): involved in, IDA PMID:1376924; IBA; IEA
- Slco5a1 (solute carrier organic anion transporter family, member 5A1): involved in, IEA; ISO
- Slc7a9 (solute carrier family 7 member 9): involved in, IDA PMID:10506124
- Slc7a8 (solute carrier family 7 member 8): involved in, IEA; ISO
- Slc7a12 (solute carrier family 7 (cationic amino acid transporter, y+ system), member 12): acts upstream of or within, ISO
- Slc6a20a (solute carrier family 6 member 20a): involved in, IDA PMID:15632147; ISO
- Slc6a20b (solute carrier family 6 member 20b): involved in, IDA PMID:15632147; ISO
- Lrp5 (LDL receptor related protein 5): acts upstream of or within, ISO
- Slc38a2 (solute carrier family 38, member 2): acts upstream of or within, ISO | involved in, IEA; ISO
- Slc7a3l1 (solute carrier family 7 member 3 like 1): involved in, IEA; IBA
- Myc (MYC proto-oncogene, bHLH transcription factor): involved in, IMP PMID:22842522
- Slc7a3 (solute carrier family 7 member 3): involved in, IEA; IBA
- Cln3 (CLN3 lysosomal/endosomal transmembrane protein, battenin): acts upstream of or within, ISO | involved in, IEA

Genes annotated directly: involved in, IBA (13):
Slc6a1 Slc6a11 Slc6a12 Slc6a13 Slc6a16 Slc6a18 Slc6a2 Slc6a3 Slc6a4 Slc6a6 Slc6a8 Slc7a14 Slc7a4

Genes annotated directly: involved in, IEA (5):
Slc3a2, Slc7a1, Slc7a11, Slc7a2, Slc7a5

Shown not to apply (2):
- Pdpn (podoplanin): involved in, ISS; ISO
- Slc6a18 : involved in, ISO

Further genes annotated to more specific terms (120):
- Cltrn (collectrin, amino acid transport regulator)
- Sfxn1 (sideroflexin 1)
- Prkcd (protein kinase C, delta)
- Gnat2 (G protein subunit alpha transducin 2)
- Slc25a15 (solute carrier family 25 member 15)
- Slc7a13 (solute carrier family 7 member 13)
- Slc38a3 (solute carrier family 38, member 3)
- Slc15a4 (solute carrier family 15 member 4)
- Slc66a1 (solute carrier family 66 member 1)
- Slc6a14 (solute carrier family 6 member 14)
- Slc22a2 (solute carrier family 22 member 2)
- Trpv1 (transient receptor potential cation channel, subfamily V, member 1)
- Tmem44 (transmembrane protein 44)
- Slc38a4 (solute carrier family 38, member 4)
- Slc36a4 (solute carrier family 36 member 4)
- Slc11a1 (solute carrier family 11 member 1)
- Slc32a1 (solute carrier family 32 member 1)
- Ctns (cystinosin, lysosomal cystine transporter)
- Slc6a9 (solute carrier family 6 member 9)
- Slc17a6 (solute carrier family 17 member 6)
- Tspo2 (translocator protein 2)
- Slc7a12l1 (solute carrier family 7 (cationic amino acid transporter, y+ system), member 12 like 1)
- Kcnk2 (potassium two pore domain channel subfamily K member 2)
- Slc25a2 (solute carrier family 25 member 2)
- Nf1 (neurofibromin 1)
- Slc38a8 (solute carrier family 38, member 8)
- Apba1 (amyloid beta precursor protein binding family A member 1)
- Nfe2l1 (NFE2 like bZIP transcription factor 1)
- Slc38a9 (solute carrier family 38, member 9)
- Grm4 (glutamate metabotropic receptor 4)
- Slc25a13 (solute carrier family 25 member 13)
- Slc25a29 (solute carrier family 25 member 29)
- Slco3a1 (solute carrier organic anion transporter family, member 3a1)
- Cacnb4 (calcium voltage-gated channel auxiliary subunit beta 4)
- Slc25a38 (solute carrier family 25, member 38)
- Slc36a2 (solute carrier family 36 member 2)
- Slc25a22 (solute carrier family 25 member 22)
- LOC134485876 (solute carrier family 7 member 12-like)
- Grm2 (glutamate metabotropic receptor 2)
- Trpc4 (transient receptor potential cation channel, subfamily C, member 4)
- Psen1 (presenilin 1)
- Slc43a2 (solute carrier family 43 member 2)
- Pak1 (p21 (RAC1) activated kinase 1)
- Slc38a7 (solute carrier family 38, member 7)
- Cln8 (CLN8, transmembrane ER and ERGIC protein)
- Lrrc8a (leucine rich repeat containing 8 VRAC subunit A)
- Slc6a5 (solute carrier family 6 member 5)
- Slc6a7 (solute carrier family 6 member 7)
- Slc1a6 (solute carrier family 1 member 6)
- Epm2a (EPM2A glucan phosphatase, laforin)
- Slc38a1 (solute carrier family 38, member 1)
- Gja1 (gap junction protein, alpha 1)
- Rgs19 (regulator of G-protein signaling 19)
- Slc6a15 (solute carrier family 6 member 15)
- Nfkbie (NFKB inhibitor epsilon)
- Gipc1 (GIPC PDZ domain containing family, member 1)
- Taf7 (TATA-box binding protein associated factor 7)
- Gfap (glial fibrillary acidic protein)
- Slc1a2 (solute carrier family 1 member 2)
- Slc38a6 (solute carrier family 38, member 6)
- Slc13a3 (solute carrier family 13 member 3)
- Pnoc (prepronociceptin)
- Kcnj10 (potassium inwardly-rectifying channel, subfamily J, member 10)
- Ttyh2 (tweety family member 2)
- Slc25a45 (solute carrier family 25, member 45)
- Lrrc8d (leucine rich repeat containing 8 VRAC subunit D)
- Slc1a7 (solute carrier family 1 member 7)
- Arl6ip5 (ARF like GTPase 6 interacting protein 5)
- Slc38a5 (solute carrier family 38, member 5)
- Ntrk2 (neurotrophic receptor tyrosine kinase 2)
- Slc47a1 (solute carrier family 47 member 1)
- Slc1a5 (solute carrier family 1 member 5)
- Mfsd12 (major facilitator superfamily domain containing 12)
- Slc38a11 (solute carrier family 38, member 11)
- Slc7a15 (solute carrier family 7 (cationic amino acid transporter, y+ system), member 15)
- Sfxn3 (sideroflexin 3)
- Vps54 (VPS54 subunit of GARP complex)
- Ace2 (angiotensin converting enzyme 2)
- Slc7a6 (solute carrier family 7 member 6)
- Pianp (PILR alpha associated neural protein)
- Ttyh3 (tweety family member 3)
- Slc36a1 (solute carrier family 36 member 1)
- Slc7a10 (solute carrier family 7 member 10)
- Best1 (bestrophin 1)
- Slc1a1 (solute carrier family 1 member 1)
- Slc16a10 (solute carrier family 16 member 10)
- Kcnk1 (potassium two pore domain channel subfamily K member 1)
- Slc17a8 (solute carrier family 17 member 8)
- Grik1 (glutamate ionotropic receptor kainate type subunit 1)
- Lrrc15 (leucine rich repeat containing 15)
- Ucp2 (uncoupling protein 2)
- Llgl2 (LLGL scribble cell polarity complex component 2)
- Slc25a12 (solute carrier family 25 member 12)
- Slc22a4 (solute carrier family 22 member 4)
- Slc25a18 (solute carrier family 25 member 18)
- Slc36a3 (solute carrier family 36, member 3)
- Lrrc8c (leucine rich repeat containing 8 VRAC subunit C)
- Ntsr1 (neurotensin receptor 1)
- Bdnf (brain-derived neurotrophic factor)
- Slc6a19 (solute carrier family 6 member 19)
- Slc38a10 (solute carrier family 38, member 10)
- Nat3 (N-acetyltransferase 3)
- Crh (corticotropin releasing hormone)
- Lrrc8b (leucine rich repeat containing 8 VRAC subunit B)
- Slc6a17 (solute carrier family 6 member 17)
- Myo6 (myosin VI)
- Ttyh1 (tweety family member 1)
- Slc16a2 (solute carrier family 16 member 2)
- Slc7a7 (solute carrier family 7 member 7)
- Slc17a7 (solute carrier family 17 member 7)
- Slc1a3 (solute carrier family 1 member 3)
- Slc25a26 (solute carrier family 25 member 26)
- Lrrc8e (leucine rich repeat containing 8 VRAC subunit E)
- Slc1a4 (solute carrier family 1 member 4)
- Cacna1a (calcium voltage-gated channel subunit alpha1 A)
- Grm1 (glutamate metabotropic receptor 1)
- Slc43a1 (solute carrier family 43 member 1)
- Sfxn2 (sideroflexin 2)
- Nherf1 (NHERF family PDZ scaffold protein 1)
- Kcnj8 (potassium inwardly-rectifying channel, subfamily J, member 8)
